Trifascicular block
Homo sapiens, DisGeNET, all sources

UMLS: C0155707
Class: Disease or Syndrome

Score 0.1 to 0.3 (21):
CACNA1C, CACNA2D1, CACNB2, CALM2, KCND3, KCNJ8, PKP2, SCN1B, SCN2B, SCN5A, SCN10A, SLMAP, KCNE3, HCN4, ABCC9, AKAP9, GPD1L, KCNE5, RANGRF, TRPM4, SCN3B

Score below 0.1, mostly text-mined (2):
- LCT (lactase)
- POMC (proopiomelanocortin)
